microRNA set: ACSL3
Species: Homo sapiens
Database: miEAA, NPInter mature

microRNAs (98):
hsa-miR-100-5p, hsa-miR-101-3p, hsa-miR-105-3p, hsa-miR-106a-3p, hsa-miR-1179, hsa-miR-1183, hsa-miR-1224-3p, hsa-miR-1225-3p, hsa-miR-1253, hsa-miR-125b-2-3p, hsa-miR-1297, hsa-miR-1301-3p, hsa-miR-1323, hsa-miR-138-2-3p, hsa-miR-141-3p, hsa-miR-142-3p, hsa-miR-153-3p, hsa-miR-15b-3p, hsa-miR-16-1-3p, hsa-miR-16-2-3p, hsa-miR-183-3p, hsa-miR-186-3p, hsa-miR-188-3p, hsa-miR-195-3p, hsa-miR-196a-3p,
hsa-miR-19a-3p, hsa-miR-19b-1-5p, hsa-miR-200a-3p, hsa-miR-202-3p, hsa-miR-2117, hsa-miR-224-3p, hsa-miR-26a-2-3p, hsa-miR-26b-3p, hsa-miR-299-3p, hsa-miR-300, hsa-miR-302a-3p, hsa-miR-3065-3p, hsa-miR-3115, hsa-miR-3120-3p, hsa-miR-3123, hsa-miR-3137, hsa-miR-3156-5p, hsa-miR-3183, hsa-miR-3186-3p, hsa-miR-323b-3p, hsa-miR-337-3p, hsa-miR-338-3p, hsa-miR-340-3p, hsa-miR-369-3p, hsa-miR-371a-3p,
hsa-miR-373-3p, hsa-miR-380-3p, hsa-miR-381-3p, hsa-miR-384, hsa-miR-4303, hsa-miR-4311, hsa-miR-4312, hsa-miR-433-3p, hsa-miR-4465, hsa-miR-448, hsa-miR-452-3p, hsa-miR-466, hsa-miR-485-3p, hsa-miR-487a-3p, hsa-miR-489-3p, hsa-miR-493-3p, hsa-miR-494-3p, hsa-miR-497-3p, hsa-miR-498-5p, hsa-miR-513a-3p, hsa-miR-513b-5p, hsa-miR-513c-5p, hsa-miR-514b-3p, hsa-miR-515-3p, hsa-miR-520d-3p,
hsa-miR-522-3p, hsa-miR-548c-3p, hsa-miR-548l, hsa-miR-548o-3p, hsa-miR-570-3p, hsa-miR-580-3p, hsa-miR-586, hsa-miR-587, hsa-miR-598-3p, hsa-miR-607, hsa-miR-616-3p, hsa-miR-633, hsa-miR-634, hsa-miR-641, hsa-miR-649, hsa-miR-655-3p, hsa-miR-7-1-3p, hsa-miR-7-2-3p, hsa-miR-888-3p, hsa-miR-889-3p, hsa-miR-921, hsa-miR-942-5p, hsa-miR-944
